PDE4B (Homo sapiens): relations recorded in MSigDB transcription factor motif sets

PDE4B has its expression controlled by FOXJ2; PITX2; POU3F1; TAL1; TCF3; TEF; ZEB1.